# GO:0098800

Organism: Homo sapiens
Source: Enrichr library Jensen COMPARTMENTS
Set type: proteins located in a subcellular compartment
Resource: http://compartments.jensenlab.org/

Genes (122):
AFG3L2 APOO APOOL ATP5F1A ATP5F1B ATP5F1C ATP5F1D ATP5F1E ATP5F1EP2 ATP5MC1 ATP5MC2 ATP5MC3 ATP5ME ATP5MF ATP5MG ATP5MGL ATP5MJ ATP5MK ATP5PB ATP5PD ATP5PF ATP5PO BCS1L CHCHD3 CHCHD6
COX4I1 COX4I2 COX5A COX5B COX6A1 COX6A2 COX7C COX8A COX8C COXFA4 COXFA4L2 COXFA4L3 CYC1 FOXRED1 GRPEL1 GRPEL2 IMMP1L IMMP2L IMMT MCU MCUB MICOS13 MICU1 MICU2 MT-ATP6
MT-ATP8 MT-CO1 MT-CO2 MT-CYB MT-ND1 MT-ND2 MT-ND3 MT-ND4 MT-ND4L MT-ND5 NDUA7 NDUFA1 NDUFA10 NDUFA11 NDUFA12 NDUFA13 NDUFA2 NDUFA3 NDUFA5 NDUFA6 NDUFA7 NDUFA8 NDUFA9 NDUFAB1 NDUFAF1
NDUFB1 NDUFB10 NDUFB11 NDUFB2 NDUFB3 NDUFB4 NDUFB5 NDUFB6 NDUFB7 NDUFB8 NDUFB9 NDUFC1 NDUFC2 NDUFS1 NDUFS2 NDUFS3 NDUFS4 NDUFS5 NDUFS6 NDUFS7 NDUFS8 NDUFV1 NDUFV2 NDUFV3 PAM16
PMPCB SDHA SDHB SDHC SLC25A6 SMDT1 TIMM10 TIMM17A TIMM17B TIMM21 TIMM22 TIMM23 TIMM23B TIMM50 TIMM9 UQCR10 UQCRB UQCRC1 UQCRC2 UQCRFS1 UQCRQ WDR93
